GO term: thymus development
Species: Danio rerio
Database: Gene Ontology annotations
Description: The process whose specific outcome is the progression of the thymus over time, from its formation to the mature structure. The thymus is a symmetric bi-lobed organ involved primarily in the differentiation of immature to mature T cells, with unique vascular, nervous, epithelial, and lymphoid cell components.
Identifier: GO:0048538
Parent terms: is a hematopoietic or lymphoid organ development; is a gland development
Aspect: biological process
Evidence codes: IMP mutant phenotype; ISS sequence or structural similarity

Genes annotated directly (14):
- ccl25a (C-C motif chemokine ligand 25a): acts upstream of or within, IMP PMID:19559469
- cdca7a (cell division cycle associated 7a): acts upstream of or within, IMP PMID:23213226
- chd7 (chromodomain helicase DNA binding protein 7): acts upstream of or within, IMP PMID:29353058
- cyria (CYFIP related Rac1 interactor A): acts upstream of or within, IMP PMID:27827822
- ext2 (exostosin glycosyltransferase 2): acts upstream of or within, IMP PMID:28148688
- extl3 (exostosin like glycosyltransferase 3): acts upstream of or within, IMP PMID:28148688
- il7r (interleukin 7 receptor): acts upstream of or within, IMP PMID:28415697
- mcm2 (minichromosome maintenance complex component 2): acts upstream of or within, IMP PMID:23213226
- med24 (mediator complex subunit 24): acts upstream of or within, IMP PMID:16396911
- ndrg1b (N-myc downstream regulated 1b): acts upstream of or within, IMP PMID:27827822
- rag2 (recombination activating gene 2): acts upstream of or within, IMP PMID:25042784
- sart3 (spliceosome associated factor 3, U4/U6 recycling protein): acts upstream of or within, IMP PMID:18729230
- sema3d (sema domain, immunoglobulin domain (Ig), short basic domain, secreted, (semaphorin) 3D): acts upstream of or within, IMP PMID:16860789
- tbx1 (T-box transcription factor 1): involved in, ISS

Shown not to apply (1):
- hoxa3a (homeobox A3a): acts upstream of or within, IMP PMID:20498049
